Gene list: PMC10136670-cancers-15-02385.nxml--E3 Ligase DUB ZUP1
Species: Homo sapiens
Database: Enrichr library Rummagene transcription factors
Study: PMC10136670
Set type: gene sets mined from supplementary tables of open-access papers
Resource: https://rummagene.com/

Genes (33):
- CUL3 (cullin 3)
- FBXL14 (F-box and leucine rich repeat protein 14)
- FBXO11 (F-box protein 11)
- FBXW7 (F-box and WD repeat domain containing 7)
- HUWE1 (HECT, UBA and WWE domain containing E3 ubiquitin protein ligase 1)
- MDM2 (MDM2 proto-oncogene)
- NEDD4L (NEDD4 like E3 ubiquitin protein ligase)
- OTUD1 (OTU deubiquitinase 1)
- OTUD7B (OTU deubiquitinase 7B)
- PRKN (parkin RBR E3 ubiquitin protein ligase)
- RNF126 (ring finger protein 126)
- RNF152 (ring finger protein 152)
- RNF8 (ring finger protein 8)
- SMURF2 (SMAD specific E3 ubiquitin protein ligase 2)
- STUB1 (STIP1 homology and U-box containing protein 1)
- TRAF2 (TNF receptor associated factor 2)
- TRAF4 (TNF receptor associated factor 4)
- TRAF6 (TNF receptor associated factor 6)
- TRIM21 (tripartite motif containing 21)
- TRIM44 (TRIM family member 44)
- UBE2T (ubiquitin conjugating enzyme E2 T)
- USP1 (ubiquitin specific peptidase 1)
- USP13 (ubiquitin specific peptidase 13)
- USP15 (ubiquitin specific peptidase 15)
- USP20 (ubiquitin specific peptidase 20)
- USP22 (ubiquitin specific peptidase 22)
- USP28 (ubiquitin specific peptidase 28)
- USP36 (ubiquitin specific peptidase 36)
- USP7 (ubiquitin specific peptidase 7)
- USP8 (ubiquitin specific peptidase 8)
- USP9X (ubiquitin specific peptidase 9 X-linked)
- VHL (von Hippel-Lindau tumor suppressor)
- WWP1 (WW domain containing E3 ubiquitin protein ligase 1)
